Kidney-L2-Plasma
Homo sapiens, Enrichr library Azimuth 2023

Set type: marker genes of a cell type
Resource: https://azimuth.hubmapconsortium.org/

Genes (9):
IFNG-AS1, IGHA1, IGHG1, IGHG3, IGHGP, IGKC, MEI1, POU2AF1, TENT5C
